# Leprosy

Organism: Homo sapiens
Source: Enrichr library DisGeNET
Set type: genes associated with a disease
Resource: https://www.disgenet.org

Genes (142):
DELEC1, ADGB, ANXA2, BATF3, BBS9, BCL10, BTNL2, C1orf141, CASP8, CCDC122, CCDC88B, CCL17, CCL18, CCL2, CCL3, CCL4, CCR2, CCR5, CD14, CD163, CD1B, CD40, CD40LG, CDR3, CFH,
CFP, CIITA, COX4I1, CTLA4, CXCL8, CXCR2, CYP19A1, CYP2E1, DDX39A, DDX39B, DEFB1, DNAH8, ELAVL2, EMC3, ERBB2, F2R, FCN1, FCN2, FCN3, FILIP1, FOXP3, GATA3, GEM, GSTM1, HAMP,
HLA-B, HLA-C, HLA-DOB, HLA-DQA1, HLA-DQB1, HLA-DRB1, HLA-DRB4, HP, HSPE1, IFNA1, IFNA13, IFNB1, IFNG, IL10, IL10RA, IL10RB, IL12B, IL12RB2, IL13, IL13RA1, IL15, IL17D, IL18R1, IL18RAP, IL1A,
IL1B, IL1RN, IL2, IL22, IL23A, IL23R, IL2RA, IL32, IL33R, IL4, IL5, IL5RA, IL6, IRGM, ISG20, KIR3DL1, LACC1, LDLR, LGALS3, LINC00690, LINC01091, LINC02571, LRRK2, LTA, LTB,
MASP2, MBL2, MICA, MICB, MIR146A, MNAT1, MRC1, NFKB1, NFKBIL1, NINJ1, NLRP1, NOD2, NR1I2, NT5C3A, PACRG, PRKN, PWAR1, RAB32, RBM45, RIPK2, S100A6, SIGLEC5, SLAMF1, SLC11A1, SLC26A3,
SLC2A13, SLC52A2, SLC7A9, SNX20, SOCS1, STAT3, TGFBR1, TGFBR2, TLR1, TLR2, TLR4, TNF, TNFSF15, TNFSF8, TOLLIP, VCAM1, VDR
